Transient hyperlipidemia
Homo sapiens, Human Phenotype Ontology gene annotations

Identifier: HP:0008279
Parent terms: is a Hyperlipidemia

Genes with this phenotype in their diseases (1):
- CPT1A (carnitine palmitoyltransferase 1A): Carnitine palmitoyl transferase 1A deficiency (ORPHA:156, frequent); carnitine palmitoyl transferase 1A deficiency (OMIM:255120)
